Organism: Homo sapiens
Source: ChEA3 tissue library, breast
Content: genes co-expressed with the factor in samples of this tissue

Co-expressed genes (300):
CA5A ZNF383 RPS6KA5 ZNF506 SLC35E3 ZNF556 GABPB2 ZNF554 ZNF829 LRRC57 C5AR2 ZNF674 CHST12 DRAXIN IGHVII-30-43 ZNF850 MORN3 C2orf81 ZNF891 ZNF665 RASEF RP11-111M22.2 MTO1 ZNF713 C2orf92
RILPL2 SAG PPP5D1P RAD51D ZNF766 ACBD7 CYP3A5 CYB5R5 MCF2L2 DAPK2 CHST6 ZBTB25 ZKSCAN3 ZNF283 KLRD1 OLA1P3 GTF2IRD2 METTL2B HELB HINFP GEMIN6 EFCAB11 TSLIG3C GPR82 PLCXD1
NANOG ZNF765 ZNF154 ZFP14 RP11-169L17.3 DNAL1 RP11-307A17.2 ZNF445 SLC25A16 ACOT11 ZNF844 ZNF774 SCAI RNF125 ZNF605 HYKK CATSPERG ZNF8 CFAP221 SEC14L6 CCDC30 ASPA PKD1L2 TMEM236 NMNAT1
TMEM192 AP4S1 CSPG4P12 SLC4A5 MTRFR AC156455.2 DPY19L2P2 GALR1 TCF23 KIR3DX1 IDO2 XPNPEP3 RP11-455G16.1 ZNF677 OR7D2 OPA3 TCEANC2 MPV17L FAM153B ZNF345 IZUMO1 ORAI2 WDR31 TOGARAM2 MAPKAPK5
AGO3 LRRC74B CHRNA7 RP11-2I17.1 TSPAN10 TRMT9B CCDC122 YIPF4 MSH5 WTIP SMIM31 MYLK3 ZNF562 ASB3 ABHD18 ZNF347 NOPCHAP1 RILPL1 ABRAXAS1 FBXO48 CCDC125 ZNF70 SCN3B ATXN3 ZNF483
LRMDA SLC27A5 CFLAR LRIG2 CNKSR3 NIBAN3 FGF13 RASGRP3 MANSC1 NKAP INTU CROCCP3 MRPS17P1 DCDC1 SLC24A4 NPFFR1 MPLKIP BNIP3P28 CACNB4 METTL21A RP11-10O17.1 RP5-1000K24.2 ZNF321P SLFN12L C17orf75
NOS1 ZNF225 SLC7A14 ZNF430 CRYBB2P1 SNX29P2 SULT1B1 C4orf36 ZNF519 ZNF667 HAP1 TLCD2 DACT3 LAIR1 ZNF440 KCTD19 ALG11 AICDA KCNA7 TCAF2 ZNF396 SLC36A2 TMEM266 MTCO1P25 HEMK1
SSBP2 KPNA5 RPAP2 SCAND2P C2CD3 MS4A10 PCDHGA6 FRK ZNF568 GTF2IP7 ZNF471 CTD-2521M24.4 ZNF726 RP11-339B9.1 TMEM212 MORC4 CFAP92 ATP6V0A2 SLC26A8 ZNF280D ZBTB8A TMEM116 SLC16A10 ODF2L LYRM7
MIPOL1 PAAF1 ASTN2 CLNK TBC1D32 PSPN ATP1A4 RP11-231P20.2 OPRD1 AC008132.13 THAP6 ZNF429 AC007040.11 PCDHA4 RP11-74M13.4 RP11-192H23.4 ZNF716 ZNF385C RP11-308D16.2 XKR4 INO80C LRRTM4 MED9 C15orf40 DNAH9
NPHP1 FAM228B TLCD3B TVP23C BCLAF3 CNR2 KIF6 CDKL5 ZNF675 PEAK1 TYW5 ASB18 BCL2L14 ATP6AP1L ZNF714 CA5B PNLIPRP1 ATP10B SMG1P7 DDX25 GSG1 FTO WDPCP RP11-153M7.3 CASP16P
MTFMT TNNT2 CCDC144A ZNF670-ZNF695 GATD1 ATCAY CRX ORC4 SMAD2 ZNF611 NPAP1 WHAMM AC110926.4 LRTOMT CYSLTR1 CFAP69 ADAMTSL3 OPHN1 CCNB3P1 MIR9-1HG ZNF738 LRRC36 RP11-15G8.1 SLC5A5 ZNF19
DNAI4 TMEM67 RNFT2 ZBTB8B MAS1 SLC14A2 RPLP0P2 ADCY2 LRRC2 VSIG1 ZNF549 CDH8 SPACA6 LINC02210 BLOC1S6 EYS ZNF566 CATSPER2 CACNG8 AC073065.3 DHODH FAAP24 COL28A1 TRIM73 OR7E94P

Transcription factor: ZNF793 (zinc finger protein 793)
